histone H3K9 acetyltransferase activity
Saccharomyces cerevisiae S288C, Gene Ontology annotations

Catalysis of the reaction: acetyl-CoA + histone H3 L-lysine (position 9) = CoA + histone H3 N6-acetyl-L-lysine (position 9).

Identifier: GO:0043992
Synonyms: histone acetylase activity (H3-K9 specific); histone acetyltransferase activity (H3-K9 specific); histone H3-K9 acetyltransferase activity; histone lysine N-acetyltransferase activity (H3-K9 specific)
Parent terms: is a histone H3 acetyltransferase activity
Aspect: molecular function
Evidence codes: IDA direct assay; IMP mutant phenotype

Genes annotated directly (1):
- RTT109 (H3 histone acetyltransferase RTT109): enables, IMP (happens during mitotic S phase) PMID:19172748; IDA PMID:21256037; IDA PMID:29300933; IDA PMID:31194870; 1 more
